microRNA set: GO0032154 cleavage furrow
Species: Mus musculus
Database: miEAA, miRWalk GO mature

microRNAs (15):
mmu-let-7b-5p mmu-miR-124-3p mmu-miR-133a-3p mmu-miR-133a-5p mmu-miR-155-5p mmu-miR-17-5p mmu-miR-190a-5p mmu-miR-19b-3p mmu-miR-223-3p mmu-miR-24-3p mmu-miR-297a-5p mmu-miR-301b-3p mmu-miR-30e-5p mmu-miR-340-5p mmu-miR-34b-5p
